# Adipose-L2-hASPC6

Organism: Homo sapiens
Source: Enrichr library Azimuth 2023
Set type: marker genes of a cell type
Resource: https://azimuth.hubmapconsortium.org/

Genes (9):
LINC02360, MEIS1, ZFPM2, ARHGAP28, NALF1, ROR1, C7, AC005699.1, GLI3
